# long-chain fatty acid metabolic process (GO:0001676)

Organism: Drosophila melanogaster
Source: FlyEnrichr library GO Biological Process 2018
Set type: genes annotated to a Gene Ontology biological process

Genes (10):
CG6178, bgm, CG3961, pdgy, inaE, CDase, Baldspot, Elo68alpha, hll, Acsl
